GO term: vascular associated smooth muscle cell apoptotic process
Species: Mus musculus
Database: Gene Ontology annotations
Description: Any apoptotic process in a vascular associated smooth muscle cell.
Identifier: GO:1905288
Synonyms: vascular smooth muscle cell apoptotic process; VSMC apoptotic process
Parent terms: is a smooth muscle cell apoptotic process
Aspect: biological process
Evidence codes: IEA electronic annotation; ISO sequence orthology

Genes annotated directly (1):
- Prnp (prion protein): involved in, ISO; IEA
